Gene set: LINC01039
Species: Homo sapiens
Database: Enrichr library lncHUB lncRNA Co-Expression
Set type: genes whose expression correlates most with the named gene across public RNA-seq samples
Resource: https://amp.pharm.mssm.edu/lnchub/

Genes (100):
- ADAM30 (ADAM metallopeptidase domain 30)
- ANKDD1A (ankyrin repeat and death domain containing 1A)
- AP4B1 (adaptor related protein complex 4 subunit beta 1)
- ARL17B (ARF like GTPase 17B)
- BCL2L2-PABPN1 (BCL2L2-PABPN1 readthrough)
- C19orf18 (chromosome 19 open reading frame 18)
- C20orf173 (chromosome 20 open reading frame 173)
- C3orf62 (chromosome 3 open reading frame 62)
- C6orf163 (chromosome 6 open reading frame 163)
- CAPZA3 (capping actin protein of muscle Z-line subunit alpha 3)
- CATSPER4 (cation channel sperm associated 4)
- CBLL2 (Cbl proto-oncogene like 2)
- CCT8L2 (chaperonin containing TCP1 subunit 8 like 2)
- CDK3 (cyclin dependent kinase 3)
- CEACAM21 (CEA cell adhesion molecule 21)
- CHRNA10 (cholinergic receptor nicotinic alpha 10 subunit)
- COLQ (collagen like tail subunit of asymmetric acetylcholinesterase)
- DCLRE1C (DNA cross-link repair 1C)
- DEFB108B (defensin beta 108B)
- DEFB116 (defensin beta 116)
- ERMARD (ER membrane associated RNA degradation)
- FAM186A (family with sequence similarity 186 member A)
- FAM193B (family with sequence similarity 193 member B)
- FAM229A (family with sequence similarity 229 member A)
- FAM236C (family with sequence similarity 236 member C)
- FIZ1 (FLT3 interacting zinc finger 1)
- GBP4 (guanylate binding protein 4)
- GLYCTK (glycerate kinase)
- H1-6 (H1.6 linker histone, cluster member)
- HSD17B3 (hydroxysteroid 17-beta dehydrogenase 3)
- IFNA13 (interferon alpha 13)
- IFNA6 (interferon alpha 6)
- IQCN (IQ motif containing N)
- KCNJ14 (potassium inwardly rectifying channel subfamily J member 14)
- KRTAP6-3 (keratin associated protein 6-3)
- LRTM3 (leucine rich repeat transmembrane protein 3)
- MINAR2 (membrane integral NOTCH2 associated receptor 2)
- MSX1 (msh homeobox 1)
- NEIL1 (nei like DNA glycosylase 1)
- NFILZ (NFIL3 like basic leucine zipper)
- NPFF (neuropeptide FF-amide peptide precursor)
- NPIPB11 (nuclear pore complex interacting protein family member B11)
- NPIPB12 (nuclear pore complex interacting protein family member B12)
- NPIPB13 (nuclear pore complex interacting protein family, member B13)
- NPIPB3 (nuclear pore complex interacting protein family member B3)
- NPIPB4 (nuclear pore complex interacting protein family member B4)
- NPIPB5 (nuclear pore complex interacting protein family member B5)
- NPIPB6 (nuclear pore complex interacting protein family member B6)
- NPIPB7 (nuclear pore complex interacting protein family member B7)
- NTN5 (netrin 5)
- NUP43 (nucleoporin 43)
- OR10G3 (olfactory receptor family 10 subfamily G member 3)
- OR10J5 (olfactory receptor family 10 subfamily J member 5)
- OR1A2 (olfactory receptor family 1 subfamily A member 2)
- OR1K1 (olfactory receptor family 1 subfamily K member 1)
- OR1N2 (olfactory receptor family 1 subfamily N member 2)
- OR2B11 (olfactory receptor family 2 subfamily B member 11)
- OR2F2 (olfactory receptor family 2 subfamily F member 2)
- OR2M7 (olfactory receptor family 2 subfamily M member 7)
- OR2T27 (olfactory receptor family 2 subfamily T member 27)
- OR2T3 (olfactory receptor family 2 subfamily T member 3)
- OR2T34 (olfactory receptor family 2 subfamily T member 34)
- OR2T7 (olfactory receptor family 2 subfamily T member 7 (gene/pseudogene))
- OR2Z1 (olfactory receptor family 2 subfamily Z member 1)
- OR4C5 (olfactory receptor family 4 subfamily C member 5)
- OR4D11 (olfactory receptor family 4 subfamily D member 11)
- OR4D5 (olfactory receptor family 4 subfamily D member 5)
- OR4D9 (olfactory receptor family 4 subfamily D member 9)
- OR51Q1 (olfactory receptor family 51 subfamily Q member 1)
- OR51V1 (olfactory receptor family 51 subfamily V member 1)
- OR52B2 (olfactory receptor family 52 subfamily B member 2)
- OR5BS1 (olfactory receptor family 5 subfamily BS member 1)
- OR5C1 (olfactory receptor family 5 subfamily C member 1)
- OR6Q1 (olfactory receptor family 6 subfamily Q member 1)
- OR6S1 (olfactory receptor family 6 subfamily S member 1)
- OR6Y1 (olfactory receptor family 6 subfamily Y member 1)
- OR8H2 (olfactory receptor family 8 subfamily H member 2)
- OR8K1 (olfactory receptor family 8 subfamily K member 1)
- PCP2 (Purkinje cell protein 2)
- PDE6C (phosphodiesterase 6C)
- PLAC8L1 (PLAC8 like 1)
- POLN (DNA polymerase nu)
- PRAMEF18 (PRAME family member 18)
- PROP1 (PROP paired-like homeobox 1)
- QRICH2 (glutamine rich 2)
- RANBP17 (RAN binding protein 17)
- SLC36A3 (solute carrier family 36 member 3)
- SLFNL1 (schlafen like 1)
- SPMAP1 (sperm microtubule associated protein 1)
- SREK1IP1 (SREK1 interacting protein 1)
- TAS2R39 (taste 2 receptor member 39)
- THTPA (thiamine triphosphatase)
- TTC21A (tetratricopeptide repeat domain 21A)
- UBQLNL (ubiquilin like)
- ZCCHC13 (zinc finger CCHC-type containing 13)
- ZIM3 (zinc finger imprinted 3)
- ZNF692 (zinc finger protein 692)
- ZNF765 (zinc finger protein 765)
- ZNF808 (zinc finger protein 808)
- ZNF841 (zinc finger protein 841)
